Set: localization (part 1 of 2)
Species: Homo sapiens
Database: Harmonizome dataset GO Biological Process Annotations 2015
Description: Any process in which a cell, a substance, or a cellular entity, such as a protein complex or organelle, is transported to or maintained in a specific location. (Gene Ontology, GO_0051179)
Link: http://amigo.geneontology.org/amigo/term/GO:0051179
Set type: biological process

Genes (3886):
A2M AAAS AAGAB AAK1 ABAT ABCA1 ABCA10 ABCA12 ABCA13 ABCA2 ABCA3 ABCA4 ABCA5 ABCA6 ABCA7 ABCA8 ABCA9 ABCB1 ABCB10 ABCB11 ABCB4 ABCB5 ABCB6 ABCB7 ABCB8
ABCB9 ABCC1 ABCC10 ABCC11 ABCC12 ABCC2 ABCC3 ABCC4 ABCC5 ABCC6 ABCC8 ABCC9 ABCD1 ABCD2 ABCD3 ABCD4 ABCF2 ABCG1 ABCG2 ABCG4 ABCG5 ABCG8 ABL2 ABRA ACACA
ACACB ACAP1 ACAP2 ACBD3 ACBD5 ACD ACE ACHE ACKR2 ACKR3 ACKR4 ACO1 ACR ACSL1 ACSL3 ACSL4 ACSL6 ACTN1 ACTN2 ACTN4 ACTR1A ACTR2 ACTR3 ACVR1C ACVR2B
ADA ADAMTS8 ADAMTS9 ADCY1 ADCY2 ADCY3 ADCY4 ADCY5 ADCY6 ADCY7 ADCY8 ADCY9 ADCYAP1 ADGB ADHFE1 ADIPOQ ADM ADORA1 ADORA2A ADORA3 ADRA1A ADRA2A ADRB1 ADRB2 ADRB3
AFM AFP AFTPH AGAP1 AGAP2 AGAP3 AGFG1 AGR2 AGRN AGT AGTR2 AGXT AHCTF1 AHCYL1 AHI1 AHSG AIM2 AIP AJUBA AKAIN1 AKAP10 AKAP12 AKAP13 AKAP3 AKAP4
AKAP5 AKAP6 AKAP9 AKR1C1 AKR1C3 AKR1C4 AKT1 AKT2 AKTIP ALB ALDH5A1 ALDOA ALKBH5 ALMS1 ALOX15 ALS2 ALS2CL ALYREF AMBP AMN AMOT AMPH ANGPT1 ANGPTL3 ANK1
ANK2 ANK3 ANKFY1 ANKH ANKRD13C ANKRD27 ANKRD50 ANKRD54 ANO1 ANO10 ANO2 ANO3 ANO4 ANO5 ANO6 ANO7 ANO8 ANO9 ANP32A ANTXR2 ANXA1 ANXA11 ANXA2 ANXA3 ANXA6
AOC1 AOC3 AP1AR AP1B1 AP1G1 AP1G2 AP1M1 AP1M2 AP1S1 AP1S2 AP1S3 AP2A1 AP2A2 AP2B1 AP2M1 AP2S1 AP3B1 AP3B2 AP3D1 AP3M1 AP3M2 AP3S1 AP3S2 AP4B1 AP4E1
AP4M1 AP4S1 AP5B1 AP5M1 AP5S1 AP5Z1 APBA1 APBA2 APBA3 APLN APLP1 APOA1 APOA2 APOA5 APOB APOBEC1 APOBR APOC1 APOC2 APOC3 APOC4 APOD APOE APOF APOH
APOL1 APOL2 APOL3 APOL4 APOL5 APOL6 APOLD1 APOM APOO APP APPBP2 APRT AQP1 AQP10 AQP11 AQP12A AQP12B AQP2 AQP3 AQP4 AQP5 AQP6 AQP7 AQP8 AQP9
AR ARAP3 ARC ARCN1 ARF1 ARF3 ARF4 ARF5 ARF6 ARFGAP1 ARFGAP2 ARFGAP3 ARFGEF1 ARFGEF2 ARFGEF3 ARFIP1 ARFRP1 ARHGAP21 ARHGAP27 ARHGAP33 ARHGAP44 ARHGEF2 ARHGEF9 ARID1A ARL1
ARL2 ARL2BP ARL3 ARL4C ARL4D ARL6 ARL6IP1 ARL6IP5 ARMC1 ARMCX3 ARR3 ARRB1 ARRB2 ARSB ARV1 ASGR1 ASGR2 ASIC1 ASIC2 ASIC3 ASIC4 ASIC5 ASIP ASPM ASPSCR1
ATCAY ATG10 ATG14 ATG16L1 ATG16L2 ATG3 ATG4A ATG4B ATG4C ATG4D ATG7 ATG9A ATL2 ATL3 ATOX1 ATP10A ATP10B ATP10D ATP11A ATP11B ATP11C ATP12A ATP13A1 ATP13A2 ATP13A3
ATP13A4 ATP13A5 ATP1A1 ATP1A2 ATP1A3 ATP1A4 ATP1B1 ATP1B2 ATP1B3 ATP1B4 ATP2A1 ATP2A2 ATP2A3 ATP2B1 ATP2B2 ATP2B3 ATP2B4 ATP2C1 ATP2C2 ATP4A ATP4B ATP5F1A ATP5F1B ATP5F1C ATP5F1D
ATP5F1E ATP5MC1 ATP5MC2 ATP5MC3 ATP5ME ATP5MF ATP5MG ATP5MGL ATP5PB ATP5PD ATP5PF ATP5PO ATP6AP1 ATP6AP1L ATP6V0A1 ATP6V0A2 ATP6V0A4 ATP6V0B ATP6V0C ATP6V0D1 ATP6V0D2 ATP6V0E1 ATP6V0E2 ATP6V1A ATP6V1B1
ATP6V1B2 ATP6V1C1 ATP6V1C2 ATP6V1D ATP6V1E1 ATP6V1E2 ATP6V1F ATP6V1G1 ATP6V1G2 ATP6V1G3 ATP6V1H ATP7A ATP7B ATP8A1 ATP8A2 ATP8B1 ATP8B2 ATP8B3 ATP8B4 ATP9A ATP9B ATXN1 ATXN2 AURKA AURKB
AURKC AVP AVPR2 AXIN1 AXIN2 AXL AZGP1 AZIN2 B4GALNT1 BAAT BAG4 BAG6 BAIAP3 BAK1 BANP BAX BBIP1 BBS1 BBS12 BBS2 BBS4 BBS5 BBS7 BBS9 BCAP29
BCAP31 BCAS3 BCL2 BCL2L1 BCL3 BCL6 BDKRB2 BDNF BECN1 BECN2 BEST1 BEST2 BEST3 BEST4 BET1 BET1L BHLHA15 BICD1 BICD2 BICDL1 BID BIN1 BIN3 BIRC5 BLOC1S1
BLOC1S2 BLOC1S3 BLOC1S4 BLOC1S5 BLOC1S6 BLZF1 BMAL1 BMP4 BMP7 BNIP1 BNIP3 BRAF BRPF3 BRSK1 BRSK2 BSCL2 BSG BSND BSPRY BTF3 BTK BTN3A1 BTN3A2 BUB1B BUB3
BUD13 C2CD3 C2CD4A C2CD4B C2CD5 C9orf72 CA1 CA12 CA13 CA14 CA2 CA3 CA4 CA5A CA5B CA6 CA7 CA9 CACFD1 CACHD1 CACNA1A CACNA1B CACNA1C CACNA1D CACNA1E
CACNA1F CACNA1G CACNA1H CACNA1I CACNA1S CACNA2D1 CACNA2D2 CACNA2D3 CACNA2D4 CACNB1 CACNB2 CACNB3 CACNB4 CACNG1 CACNG2 CACNG3 CACNG4 CACNG5 CACNG6 CACNG7 CACNG8 CAD CADM3 CADPS CADPS2
CALCR CALCRL CALHM1 CALHM2 CALHM3 CALHM4 CALHM5 CALHM6 CALR CALU CALY CAMK1 CAMK2A CAMK2B CAMK2G CAMK4 CAMSAP3 CANX CAP1 CAPN3 CARMIL2 CARTPT CASC3 CASK CASP1
CASQ1 CASQ2 CASR CATSPER1 CATSPER2 CATSPER3 CATSPER4 CAV1 CAV2 CAV3 CBLB CBLIF CBLN1 CBLN4 CBY1 CCDC22 CCDC91 CCDC93 CCHCR1 CCKBR CCL19 CCL21 CCL3 CCL5 CCL8
CCN2 CCNB1 CCND1 CCR1 CCR5 CCR7 CCS CCT2 CCT3 CCT4 CCT5 CCT6A CCT6B CCT7 CCT8 CCT8L2 CD14 CD163 CD163L1 CD2 CD209 CD24 CD274 CD300LG CD302
CD36 CD3G CD4 CD40LG CD5 CD5L CD6 CD63 CD74 CD81 CD9 CD93 CDAN1 CDC23 CDC37 CDC40 CDC42 CDC42BPA CDC42SE1 CDC42SE2 CDC50A CDC50B CDC7 CDCA5 CDCA8
CDH1 CDH13 CDH17 CDH23 CDK1 CDK16 CDK2 CDK5 CDK5RAP2 CDKN1B CDO1 CDX2 CEACAM4 CEBPE CECR2 CELSR1 CELSR2 CENPA CENPE CENPF CEP120 CEP131 CEP20 CEP250 CEP290
CEP350 CEP41 CEP43 CEP55 CEP57 CEP57L1 CEP68 CEP72 CEP83 CER1 CERK CERT1 CETP CFD CFHR4 CFI CFL1 CFTR CHAMP1 CHAT CHCHD4 CHERP CHGA CHI3L1 CHIC1
CHIC2 CHKA CHM CHML CHMP1A CHMP1B CHMP2A CHMP2B CHMP4A CHMP4B CHMP4C CHMP5 CHMP6 CHMP7 CHP1 CHP2 CHRFAM7A CHRM1 CHRM3 CHRM5 CHRNA1 CHRNA10 CHRNA2 CHRNA3 CHRNA4
CHRNA5 CHRNA6 CHRNA9 CHRNB1 CHRNB2 CHRNB3 CHRNB4 CHRND CHRNE CHRNG CHST11 CHTOP CHUK CIDEA CILK1 CITED1 CKAP5 CKLF CLASP1 CLASP2 CLCA1 CLCA2 CLCA4 CLCC1 CLCN1
CLCN2 CLCN3 CLCN4 CLCN5 CLCN6 CLCN7 CLCNKA CLCNKB CLDN10 CLDN15 CLDN16 CLEC10A CLEC4F CLEC4M CLEC9A CLIC1 CLIC2 CLIC3 CLIC4 CLIC5 CLIC6 CLINT1 CLIP1 CLIP3 CLN3
CLN8 CLNS1A CLTA CLTB CLTC CLTCL1 CLU CLUH CLVS1 CLVS2 CNEP1R1 CNGA1 CNGA2 CNGA3 CNGA4 CNGB1 CNGB3 CNIH1 CNIH2 CNIH4 CNNM1 CNNM2 CNNM3 CNNM4 CNTLN
CNTN2 CNTNAP1 CNTNAP2 COA6 COG1 COG2 COG3 COG4 COG5 COG6 COG7 COG8 COL1A1 COL1A2 COL3A1 COL4A1 COL4A2 COLEC11 COLEC12 COLQ COMMD1 COMMD3 COMMD9 COPA COPB1
COPB2 COPE COPG1 COPG2 COPS5 COPZ1 COPZ2 CORO1A CORO1B CORO1C COX10 COX11 COX15 COX17 COX18 COX4I1 COX4I2 COX5A COX5B COX6A1 COX6A2 COX6B1 COX6B2 COX6C COX7A1
COX7A2 COX7A2L COX7B COX7B2 COX7C COX8A COX8C COXFA4 CP CPE CPLANE2 CPLX1 CPLX2 CPLX3 CPLX4 CPNE1 CPNE3 CPNE6 CPNE7 CPSF1 CPSF2 CPSF3 CPT1A CPT1B CPT2
CPTP CRABP1 CRABP2 CRACR2A CRACR2B CRAT CRB3 CREB1 CREB3L2 CREBRF CRHBP CRHR1 CRIPT CROCC CROT CRTC2 CRY1 CRYM CSE1L CSF2 CSN1S1 CSN2 CSN3 CSNK1A1 CSNK1A1L
CSNK1D CSNK1G1 CSNK1G2 CSNK1G3 CSPG5 CSRP3 CTDNEP1 CTNNA1 CTNNB1 CTNS CTSA CTTN CUBN CUL3 CUL5 CUTA CUTC CXADR CXCL10 CXCL16 CXCL8 CXCR1 CXCR2 CYB561 CYB5A
CYB5R4 CYBB CYBRD1 CYCS CYGB CYP27B1 CYP7A1 CYP7B1 CYSLTR1 CYTH1 CYTH2 CYTH3 CYTH4 DAB1 DAB2 DAG1 DBI DBN1 DBNL DCLK1 DCTN1 DCTN2 DCTN4 DDC DDI2
DDIT3 DDOST DDR1 DDX19A DDX19B DDX25 DDX39A DDX39B DDX42 DENND1A DENND1B DENND2A DENND3 DENND4C DENND5A DERL1 DERL2 DGAT1 DGAT2 DGKD DHCR24 DHODH DHX38 DIAPH1 DISC1
DISP1 DLG1 DLG2 DLG3 DLG4 DLG5 DLGAP5 DMAC2L DMBT1 DMD DMTN DNAJA1 DNAJA3 DNAJC13 DNAJC14 DNAJC15 DNAJC17 DNAJC19 DNAJC27 DNAJC5 DNAJC6 DNER DNLZ DNM1 DNM1L
DNM2 DNM3 DNMT3B DOC2A DOC2B DOCK2 DOCK7 DOK7 DOP1A DOP1B DPP10 DPP6 DPY30 DPYSL2 DRC4 DRD1 DRD2 DRD3 DRD4 DSP DTNBP1 DUOXA1 DUOXA2 DUSP16 DVL1
DVL2 DYNC1H1 DYNC1I1 DYNC1I2 DYNC1LI1 DYNC1LI2 DYNC2H1 DYNLL1 DYNLL2 DYNLRB1 DYNLRB2 DYNLT1 DYNLT2 DYNLT3 EBP ECT2 EDN1 EDN3 EDNRA EDNRB EEA1 EGF EGFR EGR2 EHD1
EHD2 EHD3 EHD4 EIF2AK3 EIF2D EIF4A3 EIF4E EIF4ENIF1 EIF5A EIF5A2 EIF5AL1 EIF6 ELANE ELMO3 ELMOD1 ELMOD2 ELMOD3 EMB EMP2 ENAH ENDOU ENG ENPP1 ENPP2 ENPP3
ENSA ENTR1 ENY2 EPB41L3 EPG5 EPN1 EPN2 EPS15 EPS15L1 EQTN ERBB4 ERBIN ERC1 ERCC3 ERGIC1 ERGIC2 ERGIC3 ERO1A ERP29 ESCO2 ESPL1 ESYT1 ESYT2 ESYT3 ETV5
EVI5 EXOC1 EXOC2 EXOC3 EXOC3L1 EXOC3L2 EXOC3L4 EXOC4 EXOC5 EXOC6 EXOC6B EXOC7 EXOC8 EXOSC10 EXOSC2 EXOSC3 EYA1 EZH2 EZR F11R F13A1 F2R F2RL1 F5 F8
FABP1 FABP12 FABP2 FABP3 FABP4 FABP5 FABP6 FABP7 FABP9 FAF1 FAM3B FBLN5 FBN1 FBN2 FBXO22 FBXO7 FBXO8 FCER1A FCER1G FCGRT FCHO1 FCHO2 FCN1 FERMT2 FEZ1
FFAR1 FFAR2 FFAR4 FGA FGB FGF10 FGF13 FGF2 FGF7 FGF9 FGFR2 FGG FHIP1B FIS1 FITM1 FITM2 FKBP15 FKBP1A FKBP1B FKBP4 FLNA FLNB FLOT1 FLOT2 FLVCR1
FLVCR2 FMN2 FMR1 FN1 FNBP1 FNBP1L FOLR1 FOLR2 FOLR3 FOXB1 FOXP1 FRAS1 FRMD6 FTH1 FTHL17 FTL FTMT FURIN FUZ FXN FXYD1 FXYD2 FXYD3 FXYD4 FXYD5
FXYD7 FYB1 FYCO1 FYN FYRD1 FYTTD1 FZD4 G3BP1 G3BP2 G6PC1 G6PC2 G6PC3 GAA GABARAP GABARAPL2 GABRA1 GABRA2 GABRA3 GABRA4 GABRA5 GABRA6 GABRB1 GABRB2 GABRB3 GABRD
GABRE GABRG1 GABRG2 GABRG3 GABRP GABRQ GABRR1 GABRR2 GABRR3 GAD1 GAD2 GAK GAL GAPVD1 GAR1 GAS6 GATA2 GATA3 GBF1 GC GCC1 GCC2 GCGR GCK GCKR
GCNT3 GDAP1 GDI1 GDI2 GEM GET1 GET3 GET4 GFER GFY GGA1 GGA2 GGA3 GGN GH1 GHR GHRH GHRHR GHRL GHSR GIPC1 GJA1 GJA10 GJA3 GJA4
GJA5 GJA8 GJB1 GJB2 GJB3 GJC1 GJC2 GJD2 GJD3 GLE1 GLRA1 GLRA2 GLRA3 GLRA4 GLRB GLS GLS2 GLTP GLUL GM2A GNAI3 GNGT1 GNPTAB GOLGA1 GOLGA3
GOLGA4 GOLGA5 GOLGA7 GOLIM4 GOLPH3 GOLT1A GOLT1B GOPC GORASP1 GOSR1 GOSR2 GOT2 GP2 GPAA1 GPAM GPAT4 GPD1 GPHN GPIHBP1 GPLD1 GPM6A GPM6B GPR119 GPR143 GPR155
GPR158 GPRASP1 GPSM2 GRB2 GRIA1 GRIA2 GRIA3 GRIA4 GRID1 GRID2 GRIK1 GRIK2 GRIK3 GRIK4 GRIK5 GRIN1 GRIN2A GRIN2B GRIN2C GRIN2D GRIN3A GRIN3B GRIP1 GRK2 GRK3
GRK4 GRM2 GRM4 GRM7 GRPEL1 GRPEL2 GSK3B GSN GSTP1 GUCA1B GUCA2B GUK1 GULP1 GYPA H1-5 HABP4 HAP1 HAS2 HASPIN HBB HBD HBE1 HBG1 HBG2 HBM
HBQ1 HBZ HCK HCN1 HCN2 HCN3 HCN4 HDAC6 HDGFL1 HDLBP HEPACAM HEPH HEPHL1 HERC1 HERC2 HES1 HEXB HEY2 HFE HGF HGS HGSNAT HHEX HHIPL1 HID1
HIF1A HIKESHI HINFP HIP1 HIP1R HK1 HK2 HK3 HMGXB4 HMOX1 HMOX2 HNF1A HNF1B HNRNPA1 HNRNPA1L2 HNRNPA2B1 HOMER1 HOMER3 HOOK1 HOOK2 HOOK3 HP HPN HPR HPS1
HPS4 HPS6 HPX HRAS HRG HRH2 HRH3 HSP90AA1 HSP90B1 HSPA4 HSPA5 HSPA8 HSPA9 HSPG2 HSPH1 HTATIP2 HTR1B HTR2A HTR2B HTR2C HTR3A HTR3B HTR3C HTR3D HTR3E
HTT HVCN1 HYAL2 HYOU1 IBTK ICA1 ICAM5 ICMT ID1 ID4 IFIT1 IFNG IFT122 IFT140 IFT20 IFT22 IFT25 IFT27 IFT43 IFT46 IFT52 IFT54 IFT56 IFT57 IFT70A
IFT70B IFT74 IFT81 IFT88 IGF1 IGF2 IGF2BP1 IGF2BP2 IGF2BP3 IGF2R IKBKG IL10 IL1B IL1RAPL1 IL1RN IL6 ILDR1 ILDR2 ING1 INHBA INPP5K INPPL1 INS INSC INTS13
IP6K2 IPCEF1 IPO11 IPO13 IPO4 IPO5 IPO7 IPO8 IPO9 IQSEC1 IQSEC2 IQSEC3 IREB2 IRF8 IRS1 IST1 ITGA2 ITGA2B ITGA4 ITGA8 ITGAL ITGAV ITGB1 ITGB1BP1 ITGB2
ITGB3 ITGB7 ITPR1 ITPR2 ITPR3 ITSN1 ITSN2 IWS1 JAGN1 JAK2 JAK3 JAKMIP1 JHY JPH1 JPH2 JPH3 JPH4 JSRP1 JUN JUP KALRN KASH5 KATNA1 KATNB1 KCNA1
KCNA10 KCNA2 KCNA3 KCNA4 KCNA5 KCNA6 KCNA7 KCNAB1 KCNAB2 KCNAB3 KCNB1 KCNB2 KCNC1 KCNC2 KCNC3 KCNC4 KCND1 KCND2 KCND3 KCNE1 KCNE2 KCNE3 KCNE4 KCNE5 KCNF1
KCNG1 KCNG2 KCNG3 KCNG4 KCNH1 KCNH2 KCNH3 KCNH4 KCNH5 KCNH6 KCNH7 KCNH8 KCNIP1 KCNIP2 KCNIP3 KCNIP4 KCNJ1 KCNJ10 KCNJ11 KCNJ12 KCNJ13 KCNJ14 KCNJ15 KCNJ16 KCNJ2
KCNJ3 KCNJ4 KCNJ5 KCNJ6 KCNJ8 KCNJ9 KCNK1 KCNK10 KCNK12 KCNK13 KCNK15 KCNK16 KCNK17 KCNK18 KCNK2 KCNK3 KCNK4 KCNK5 KCNK6 KCNK7 KCNK9 KCNMA1 KCNMB1 KCNMB2 KCNMB3
KCNMB4 KCNN1 KCNN2 KCNN3 KCNN4 KCNQ1 KCNQ2 KCNQ3 KCNQ4 KCNQ5 KCNS1 KCNS2 KCNS3 KCNT1 KCNT2 KCNU1 KCNV1 KCNV2 KDELR1 KDELR2 KDELR3 KHSRP KIDINS220 KIF13A KIF13B
KIF14 KIF16B KIF17 KIF18A KIF1A KIF1B KIF1C KIF20A KIF22 KIF2C KIF3A KIF3B KIF3C KIF4A KIF5A KIF5B KIF5C KIFAP3 KIFBP KIFC1 KISS1R KIT KLC1 KLC2 KLC3
KLF15 KLHL12 KLHL20 KLHL21 KLHL3 KLRF2 KNG1 KNL1 KPNA1 KPNA2 KPNA3 KPNA4 KPNA5 KPNA6 KPNA7 KPNB1 KRT18 KXD1 LACRT LAMA5 LAMP1 LAMP2 LAMTOR1 LAMTOR2 LAMTOR3
LAMTOR4 LAMTOR5 LAPTM4A LAPTM4B LAPTM5 LASP1 LAT LAT2 LATS1 LATS2 LAX1 LBP LCA5 LCAT LCK LCN1 LCN10 LCN12 LCN15 LCN2 LCN8 LCN9 LCP2 LDLR LDLRAD3
LDLRAP1 LEFTY2 LEP LGALS3BP LGI3 LHFPL5 LHX1 LILRB1 LIMS1 LIN7A LIN7B LIN7C LIPC LIPG LLGL1 LLGL2 LMAN1 LMAN2 LMAN2L LMBR1L LMBRD1 LMF1 LMNA LMTK2 LONP2
LOXHD1 LOXL2 LOXL3 LOXL4 LRBA LRP1 LRP10 LRP12 LRP1B LRP2 LRP3 LRP4 LRP5 LRP6 LRP8 LRPAP1 LRPPRC LRRC26 LRRC38 LRRC4 LRRC52 LRRC55 LRRC8A LRRC8B LRRC8C
LRRC8D LRRC8E LRRK2 LRRTM1 LRRTM4 LRSAM1 LRWD1 LSG1 LTBP1 LTBP2 LTBP4 LTF LY6E LYN LYST LYVE1 LZTFL1 LZTS2 M6PR MACF1 MACIR MACROH2A1 MACROH2A2 MADCAM1 MAFA
MAGI2 MAGOH MAGOHB MAGT1 MAL MALT1 MAMDC4 MAOA MAP1B MAP1S MAP2K1 MAP4 MAP6 MAP6D1 MAP7 MAPK1 MAPK3 MAPK8IP1 MAPK8IP3 MAPK9 MAPKAPK2 MAPKAPK3 MAPRE1 MAPT MARCHF2
MARCHF3 MARCHF5 MARCO MARK2 MARVELD3 MASP1 MB MC4R MCC MCFD2 MCL1 MCM3AP MCOLN1 MCOLN2 MCOLN3 MCU MCUB MCUR1 MDFI MDM2 MECP2 MED1 MEF2A MELTF MEP1B
MERTK MESD MEX3D MFF MFN2 MFSD1 MFSD12 MFSD2A MFSD2B MFSD6 MFSD8 MGARP MGRN1 MIA3 MIB1 MICAL3 MICALL1 MICALL2 MICU1 MICU2 MID1 MID2 MILR1 MIP MITD1
MKKS MLC1 MLH1 MLH3 MLPH MLX MLXIP MMGT1 MMP7 MMRN1 MOAP1 MOB4 MOGAT2 MON1B MON2 MORC3 MOS MPC1 MPC1L MPC2 MPDU1 MPP4 MPP7 MPPE1 MRAP
MRAP2 MRC1 MRC2 MREG MRGPRX2 MRPL18 MRS2 MS4A12 MS4A2 MSR1 MSTO1 MSX1 MT-ATP6 MT-ATP8 MT-CO1 MT-CO2 MT-CO3 MT-CYB MT3 MTBP MTCH1 MTCH2 MTERF4 MTM1 MTMR12
MTMR6 MTTP MTX1 MTX2 MTX3 MUL1 MUSK MVB12A MVB12B MVP MX2 MXI1 MYADM MYB MYBBP1A MYC MYH10 MYH9 MYL12A MYO10 MYO18A MYO1A MYO1B MYO1C MYO1D
MYO1E MYO1F MYO1G MYO5A MYO5B MYO6 MYO7A MYRIP MZT1 NACA2 NACAD NACC2 NAGPA NALCN NAPA NAPB NAPG NASP NBAS NBEA NBEAL2 NCALD NCBP1 NCBP2 NCF1
NCKAP1 NCKIPSD NCOA1 NCS1 NDC1 NDC80 NDE1 NDEL1 NDUFA13 NDUFA9 NECAB3 NECAP1 NECAP2 NECTIN1 NECTIN2 NEDD4 NEDD4L NEDD8 NEFL NEFM NEMF NETO1 NEURL1 NEUROD1 NFASC
NFATC1 NFKBIA NFKBIE NFKBIL1 NGB NGFR NHERF1 NHERF4 NIN NIPA1 NIPA2 NIPAL1 NIPAL2 NIPAL3 NIPAL4 NIPBL NISCH NKD2 NLGN1 NLGN2 NLGN3 NLRC4 NLRP3 NLRP5 NMB
NMD3 NME1 NME7 NMT2 NMU NMUR1 NMUR2 NNAT NNT NOC2L NOD2 NOL3 NOL6 NOP58 NOSTRIN NOTCH1 NOTCH2 NOX1 NOX5 NPC1 NPC1L1 NPC2 NPFF NPHP1 NPM1
